# GO0002262 myeloid cell homeostasis

Organism: Homo sapiens
Source: miEAA, miRWalk GO mature

microRNAs (34):
hsa-miR-340-5p, hsa-miR-26b-5p, hsa-miR-148b-3p, hsa-miR-377-3p, hsa-miR-197-3p, hsa-mir-31, hsa-miR-222-3p, hsa-miR-296-5p, hsa-let-7a-5p, hsa-miR-504-5p, hsa-miR-19b-3p, hsa-miR-1-3p, hsa-miR-365a-3p, hsa-miR-24-3p, hsa-miR-221-3p, hsa-miR-17-5p, hsa-miR-125a-5p, hsa-miR-122-5p, hsa-miR-19a-3p, hsa-miR-181a-5p, hsa-miR-125b-5p, hsa-miR-20a-5p, hsa-miR-375-3p, hsa-miR-30a-5p, hsa-miR-494-3p,
hsa-miR-25-3p, hsa-miR-18a-5p, hsa-miR-10b-5p, hsa-miR-195-5p, hsa-miR-15b-5p, hsa-miR-92a-3p, hsa-miR-31-5p, hsa-miR-32-5p, hsa-miR-378a-3p
